ZNF568 (zinc finger protein 568)
Homo sapiens, ChEA3 tissue library, innate immunity

Content: genes co-expressed with the factor in samples of this tissue

Co-expressed genes (300):
FAM227A, CCDC90B, SCAI, TRMT9B, TLCD2, IFT22, RPGRIP1L, FAM161A, DISP2, ZNF793, PCDHA4, RNFT2, ZNF37BP, PAAF1, DDX25, SPIRE2, DNAH7, ZNF154, ZNF471, ZBTB8A, ZNF347, ZNF667, C3orf70, ZNF677, TMEM67,
DNAL1, RUFY2, MIGA1, NME7, TNRC6B, MBD5, ZNF8, RIC3, GPR137C, LLNLF-187D8.1, PTCHD1, SLC29A4, GJC1, CSPG4P12, INTU, ATP10B, CPT1C, ZNF605, RPAIN, GPALPP1, PLEKHH2, SAMD5, METTL6, GTF2IRD2B, SVOP,
RYR3, CCDC180, GHR, EFHC1, RP11-722G7.1, METTL2A, LRIG2, LINC02210, XKR4, PLCE1, PPIL6, ZNF714, RILPL1, RBMS3, SLC7A14, ZNF320, C17orf75, ZFP14, DNAJC18, CSTPP1, ZNF529, ZNF483, CNTNAP3B, CDH8, RAD52,
ZNF785, STK33, YIPF4, CCDC30, HUNK, FTO, LCLAT1, ZNF264, IFT81, SEZ6, PCDHA10, TBC1D32, DPPA4, ZNF891, ZNF540, AGO3, MCF2L2, RP11-111M22.2, FBXL2, ARHGEF12, ZSCAN30, ZNF829, CACNA1A, ZFP30, TACC2,
PROX1, PTGR2, IFT38, CSMD3, ZDHHC15, MACROD2, SYT5, WDR17, ZBTB8B, PEX11A, BMPR1A, SLC25A16, LSAMP, ARHGEF10, ALG9, MORN3, GTF2IRD2, AS3MT, C1QTNF6, INSYN1, KLHL7, SANBR, DNASE1, DMD, NCAM1,
HECW1, NPHP1, PAWR, USP49, ALDH6A1, ZNF445, ZNF253, C12orf76, TVP23C, RIMS2, TMEM68, UNC80, ACTR3B, ODF2L, FGF13, LRRTM4, LRRC49, PCDH11X, TNFRSF19, GABRG3, GARNL3, ORC4, CA14, ZC3H6, MAGI2,
SLC4A8, TRAPPC2, PLEKHA6, CROCCP3, DYNC2LI1, SREK1, MSI1, CEP97, SYT14, INPP5F, KPNA5, PRDM16, TMEM231, TSHZ2, ZNF527, RAPGEF4, GPRASP3, ACVR2B, RO60, CNKSR2, BCLAF3, CFAP54, ZNF519, HACE1, CSMD1,
WDR31, ZNF397, EPB41L4A, ZNF738, AMN1, PRDM5, CEP126, CRB1, GABBR2, PAIP2B, EFNA5, GRM2, CHRNA7, PIAS2, MANSC1, EML6, DNMT3A, B3GALT1, TMEM106B, ASB3, TCEANC2, KCNJ6, RFTN2, ZKSCAN3, TFDP2,
ZNF470, SLITRK5, GOLM2, UBXN2A, GPR173, SENP7, AK9, ZNF419, AP3B2, SEPTIN7P2, ZNF70, KCTD1, ZNF766, TLCD3B, CSMD2, GABRB3, CHRNB4, PCSK2, TMEM25, SOX6, SLC35A3, CEP78, CHST6, DAAM1, FAM184B,
CYB5R5, RALGPS2, ZNF329, TCTN2, TLCD5, PDS5B, KIF3B, ZC3H8, COL9A1, C2orf81, CELF4, ZNF665, RAB3B, GNAI3, RNF150, ZNF292, NEGR1, GABPB2, RBFOX3, FGF12, PTPN14, ALDH7A1, FBXO36, ZNF395, ACSL6,
FER, SCRN3, VLDLR, TTPAL, PCDHB16, CDKL5, PCDHB9, SLC35E2A, CBFA2T2, MAST4, TUT4, PLA2G12A, ZNF74, LIPG, BAZ2B, AC000095.12, KIF27, RNF157, ESRRG, CEP89, PLEKHG4B, CDHR3, ZNF385D, SHANK2, ZNF426,
GARRE1, LUZP2, SGSM1, MTRES1, ZNF542P, CC2D2A, SYTL2, DPY19L3, CXCL14, CAPS2, MATN2, FANK1, ZNF675, FUT9, TTLL7, CFAP418, PLPP2, KIF6, PATJ, TMEM45A, NCALD, FER1L4, MAP3K9, TBC1D24, AKAP9
